# calcium ion homeostasis (GO:0055074)

Organism: Caenorhabditis elegans
Source: WormEnrichr library GO Biological Process 2018
Set type: genes annotated to a Gene Ontology biological process

Genes (16):
catp-5 catp-6 catp-7 catp-8 csq-1 mca-1 mca-2 mca-3 ncx-4 ncx-5 pdfr-1 pmr-1 sca-1 spe-41 stim-1 T07A9.12
